Organism: Homo sapiens
Source: DisGeNET, all sources
Class: Disease or Syndrome

Score below 0.1, mostly text-mined (10):
CSF3, ALDH2, CNP, CSF2, GSTP1, MBL2, NPPC, ABCB1, TBC1D9, MIR17HG

Disease: Granulocytopenic disorder
UMLS: C4551627
